endocytic vesicle (GO:0030139)
Caenorhabditis elegans, WormEnrichr library GO Cellular Component GeneRIF

Set type: genes linked to the term through PubMed papers that mention both

Genes (56):
- rab-5 (small monomeric GTPase)
- sec-10 (Exocyst complex component 5)
- tom-1 (Lethal giant larvae homologue 2 domain-containing protein;V-SNARE coiled-coil homology domain-containing protein)
- rab-11.1 (Ras-related protein rab-11.1)
- hsp-1 (Heat shock protein hsp-1)
- unc-18 (Acetylcholine regulator unc-18)
- gop-1 (Protein CLEC16A homolog)
- dlk-1 (Mitogen-activated protein kinase kinase kinase dlk-1)
- pkc-2 (Protein kinase C;Protein kinase C-like 2)
- mec-12 (Detyrosinated tubulin alpha-3 chain)
- amph-1 (Amphiphysin)
- atg-9 (Autophagy-related protein 9)
- cil-7 (CILiary localization)
- sam-4 (BLOC-1-related complex subunit 5)
- nhx-5 (Sodium/hydrogen exchanger)
- ist-1 (IRS-type PTB domain-containing protein)
- sorf-1 (Suppressor of organelle fusion 1)
- fcho-1 (FCH domain only protein 2)
- sma-10 (Leucine-rich repeats and immunoglobulin-like domains protein sma-10)
- aak-2 (5'-AMP-activated protein kinase catalytic subunit alpha-2)
- tbc-2 (PH domain-containing protein)
- cla-1 (Protein clarinet)
- arl-8 (ADP-ribosylation factor-like protein 8B)
- rab-3 (Ras-related protein Rab-3)
- vps-34 (Phosphatidylinositol 3-kinase catalytic subunit type 3)
- sma-6 (Serine/threonine-protein kinase receptor sma-6)
- sec-22 (Vesicle-trafficking protein SEC22b)
- ccm-3 (Programmed cell death protein 10 homolog)
- sorf-2 (Suppressor of organelle fusion 2)
- nhx-2 (Na(+)/H(+) exchanger protein 2)
- exc-7 (RRM domain-containing protein)
- pbo-1 (EF-hand domain-containing protein)
- sid-5 (Systemic RNA interference defective protein 5)
- unc-104 (Kinesin-like protein unc-104)
- vps-33.1 (Vacuolar protein sorting-associated protein 33A)
- ess-2 (Splicing factor ESS-2)
- sep-1 (Separin homolog sep-1)
- unc-13 (Phorbol ester/diacylglycerol-binding protein unc-13;Protein kinase C)
- sar-1 (Small COPII coat GTPase SAR1)
- rei-1 (Guanine nucleotide exchange factor rei-1)
- cccp-1 (CARD domain-containing protein)
- lin-4 (ncRNA)
- lin-2 (Protein lin-2)
- unc-75 (RRM domain-containing protein)
- rpm-1 (E3 ubiquitin-protein ligase rpm-1)
- snt-1 (C2 domain-containing protein;Synaptotagmin-1)
- exc-9 (Cysteine-rich protein 1)
- vps-50 (Vps54_N domain-containing protein)
- rab-10 (Ras-related protein Rab-10)
- ral-1 (small monomeric GTPase)
- vps-33.2 (Vacuolar protein sorting-associated protein 33B)
- unc-23 (BAG domain-containing protein)
- par-1 (Serine/threonine-protein kinase par-1)
- tba-6 (Tubulin alpha chain)
- lrk-1 (Leucine-rich repeat serine/threonine-protein kinase 1)
- unc-108 (Ras-related protein Rab-2)
